Organism: Mus musculus
Source: MSigDB 2026.2.Mm, Mammalian Phenotype Ontology

Members (5):
Ptgs1, Clock, Acvrl1, Tph2, Bmal1

Set: MP_ABNORMAL_CIRCADIAN_REGULATION_OF_SYSTEMIC_ARTERIAL_BLOOD_PRESSURE
any anomaly in the process in which an organism modulates its blood pressure at different values with a regularity of approximately 24 hours
Exact source: MP:0011022
